determination of adult lifespan
Mus musculus, Gene Ontology annotations

The pathways that regulate the duration of the adult phase of the life-cycle of an animal.

Identifier: GO:0008340
Parent terms: is a multicellular organismal process
Aspect: biological process
Evidence codes: IBA biological aspect of ancestor; IDA direct assay; IEA electronic annotation; IGI genetic interaction; IMP mutant phenotype; ISO sequence orthology

Genes annotated directly (53):
- Abcg2 (ATP binding cassette subfamily G member 2 (Junior blood group)): acts upstream of or within, IMP PMID:20829509
- Atm (ataxia telangiectasia mutated): acts upstream of or within, IGI with Rad54b PMID:19061978; IGI with Rad54l PMID:19061978
- Atn1 (atrophin 1): acts upstream of or within, IMP PMID:19681162
- Atp1a3 (ATPase, Na+/K+ transporting, alpha 3 polypeptide): acts upstream of or within, IMP PMID:30071271
- Atp8a2 (ATPase, aminophospholipid transporter-like, class I, type 8A, member 2): acts upstream of or within, IMP PMID:1634998
- B4galnt1 (beta-1,4-N-acetyl-galactosaminyl transferase 1): acts upstream of or within, IGI with Naglu PMID:22867887
- Bbc3 (BCL2 binding component 3): involved in, IGI with Trp53 PMID:20818388
- Cfh (complement component factor h): acts upstream of or within, IMP PMID:28057640
- Cgas (cyclic GMP-AMP synthase): acts upstream of or within, IGI with Trex1 PMID:26371324
- Coq7 (demethyl-Q 7): acts upstream of or within, IMP PMID:19478076 | involved in, IBA
- Dmd (dystrophin, muscular dystrophy): acts upstream of or within, IGI with Large1 PMID:23798567
- Dnaaf3 (dynein, axonemal assembly factor 3): acts upstream of or within, IMP PMID:39289782
- Enpp1 (ectonucleotide pyrophosphatase/phosphodiesterase 1): involved in, IMP PMID:23798568; IMP PMID:24770645; IMP PMID:26624227; IMP (part of cellular response to sodium phosphate) PMID:28798354
- Ercc1 (excision repair cross-complementing rodent repair deficiency, complementation group 1): acts upstream of or within, IMP PMID:17183314
- Ercc2 (excision repair cross-complementing rodent repair deficiency, complementation group 2): acts upstream of or within, IMP PMID:11950998; IMP PMID:17020410
- Ercc5 (excision repair cross-complementing rodent repair deficiency, complementation group 5): acts upstream of or within, IMP PMID:15082767
- Gba1 (glucosylceramidase beta 1): acts upstream of or within, IMP PMID:18346921
- Ghrhr (growth hormone releasing hormone receptor): acts upstream of or within, IMP PMID:11371619
- Hdac9 (histone deacetylase 9): acts upstream of or within, IGI with Zmpste24 PMID:21746928
- Htt (huntingtin): acts upstream of or within, IMP PMID:11062468; IMP PMID:11152661
- Icmt (isoprenylcysteine carboxyl methyltransferase): acts upstream of or within, IGI with Zmpste24 PMID:23686339
- Inpp5d (inositol polyphosphate-5-phosphatase D): acts upstream of or within, IMP PMID:9620849
- Kcnj11 (potassium inwardly rectifying channel, subfamily J, member 11): acts upstream of or within, IGI with Kcnj8 PMID:16501027 | involved in, IEA
- Kcnj8 (potassium inwardly-rectifying channel, subfamily J, member 8): acts upstream of or within, IGI with Kcnj11 PMID:16501027 | involved in, IEA
- Kcnq2 (potassium voltage-gated channel, subfamily Q, member 2): acts upstream of or within, IGI with Scn1a PMID:21156207; IGI with Scn2a PMID:21156207; IMP PMID:24719109; IMP PMID:32239694
- Kl (klotho): acts upstream of or within, IMP PMID:9363890
- Large1 (LARGE xylosyl- and glucuronyltransferase 1): acts upstream of or within, IGI with Dmd PMID:23798567; IDA PMID:24722207
- Lep (leptin): acts upstream of or within, IGI with Trex1 PMID:28069950
- Lipa (lipase A, lysosomal acid type): acts upstream of or within, IMP PMID:25147230
- Lrrk2 (leucine-rich repeat kinase 2): involved in, IEA; ISO
- Mfsd8 (major facilitator superfamily domain containing 8): acts upstream of or within, IDA PMID:35025759; IMP PMID:35025759
- Msh2 (mutS homolog 2): acts upstream of or within, IMP PMID:10545954
- Msh6 (mutS homolog 6): acts upstream of or within, IMP PMID:10545954; IMP PMID:9390556
- Naglu (alpha-N-acetylglucosaminidase (Sanfilippo disease IIIB)): acts upstream of or within, IGI with B4galnt1 PMID:22867887; IGI with Sgsh PMID:22867887; IMP PMID:25524704; IMP PMID:26147524; 1 more
- Polg (polymerase (DNA directed), gamma): acts upstream of or within, IMP PMID:15164064
- Pou1f1 (POU domain, class 1, transcription factor 1): acts upstream of or within, IMP PMID:11371619
- Prdm2 (PR domain containing 2, with ZNF domain): acts upstream of or within, IMP PMID:11544182
- Rad54b (RAD54 homolog B (S. cerevisiae)): acts upstream of or within, IGI with Atm PMID:19061978; IGI with Rad54l PMID:19061978 | involved in, IEA
- Rad54l (RAD54 like (S. cerevisiae)): acts upstream of or within, IGI with Atm PMID:19061978; IGI with Rad54b PMID:19061978 | involved in, IEA
- Scn1a (sodium channel, voltage-gated, type I, alpha): acts upstream of or within, IGI with Kcnq2 PMID:21156207; IGI with Scn2a PMID:21156207; IMP PMID:21156207
- Scn2a (sodium channel, voltage-gated, type II, alpha): acts upstream of or within, IGI with Kcnq2 PMID:21156207; IGI with Scn1a PMID:21156207
- Sgsh (N-sulfoglucosamine sulfohydrolase (sulfamidase)): acts upstream of or within, IGI with Naglu PMID:22867887
- Sirt6 (sirtuin 6): involved in, IMP PMID:31002797; IEA; ISO
- Sod1 (superoxide dismutase 1, soluble): acts upstream of or within, IMP PMID:16377630
- Suv39h1 (suppressor of variegation 3-9 1): acts upstream of or within, IGI with Zmpste24 PMID:23695662
- Terc (telomerase RNA component): acts upstream of or within, IGI with Wrn PMID:15235603
- Tfcp2l1 (transcription factor CP2-like 1): acts upstream of or within, IMP PMID:17079272
- Tmem135 (transmembrane protein 135): acts upstream of or within, ISO PMID:21151927
- Trex1 (three prime repair exonuclease 1): acts upstream of or within, IMP PMID:15254239; IGI with Cgas PMID:26371324; IGI with Lep PMID:28069950
- Trp53 (transformation related protein 53): involved in, IMP PMID:20818388
- Trp63 (transformation related protein 63): acts upstream of or within, IMP PMID:16107615
- Wrn (Werner syndrome RecQ like helicase): acts upstream of or within, IGI with Terc PMID:15235603
- Zmpste24 (zinc metallopeptidase, STE24): acts upstream of or within, IMP PMID:11923874; IMP PMID:15980864; IMP PMID:16079796; IMP PMID:18443001; 5 more

Shown not to apply (1):
- Ankle1 (ankyrin repeat and LEM domain containing 1): involved in, IMP PMID:27010503
